Gene set: MDS - Myelodysplastic syndrome_Bone marrow stem cell_GSE2779
Species: Homo sapiens
Database: Harmonizome dataset GEO Signatures of Differentially Expressed Genes for Diseases
Study: GSE2779
Link: http://www.ncbi.nlm.nih.gov/geo/query/acc.cgi?acc=GSE2779
Set type: disease perturbation
Association: gene-disease associations by differential expression of gene following disease perturbation
Measurement: gene expression by microarray

Increased expression (300):
NPM1, DNAJC8, ADAR, ANKRD49, MAIP1, ST7, NDUFC1, COPS7A, CORO1C, EXT2, FASTKD5, UBE2A, MAD2L1BP, TARS1, TUBGCP4, MOB1A, ATP6AP2, PSMC2, ATF4, MIA3, TUBA1C, POLR1C, RBMX, DSTN, MRPS35,
MAN2A2, DNPEP, COPS2, SNX3, RPN2, CLP1, SOCS5, CHMP1A, SEPTIN7, ROBO4, CAP1, RAB5IF, USP48, SLC35B1, LOC100129361, ABRAXAS2, GANAB, ISCA1, EI24, ESYT1, C5orf22, TMEM9B, ROPN1B, CDC5L, CMC2,
PAK2, KAT7, MARS1, COPS8, SLC4A1AP, CYP51A1, SUMO3, GORASP2, C10orf88, ZNF468, STAT1, SRCAP, GRWD1, DUT, PSMF1, LSM1, DDX52, RCL1, IFIT5, SQLE, RFC3, BZW1, ZNF134, DECR2, NRAS,
PNN, FAM162A, PTP4A2, SUMO4, SSB, GOLGA7, TMEM164, CHMP3, RNF10, ARHGDIB, GTF3C2, RNF187, NIPA2, ZNF443, EIF5, SEC31A, GSPT1, TRIM13, ASNSD1, ELOA, XPNPEP1, ELF4, UBE2D3, UTP3, PGAM1,
RPS6KA3, G3BP2, IDE, OPTN, LAMP2, ARF3, PTGES3, ENDOD1, CALM3, METTL22, ELP1, UROD, HYOU1, CMTM6, IKBKG, UCHL3, PTPRO, TCP10L, YES1, PITPNB, RANBP6, TMCO1, PSMD2, TSPAN31, PABPC1,
OSBPL9, SLC5A6, GSTK1, ACAT2, BAG5, USP14, RNF139, ELK4, POLDIP2, RUSC1, PNRC2, ZNF552, CDK2AP1, VTI1B, RBM8A, GMCL1, DUSP12, AP1G1, EMC3, HOMER2, CYCS, RCHY1, LRRC8B, XKR8, RNF114,
ITM2A, FBXO7, SLC25A46, ACTR5, ST13, BZW2, PIP4K2C, RDH11, CRTC1, SEC14L5, ZNF14, ATXN10, DNAJC9, STUM, SETD6, NXPE3, PROSER1, WIPF1, RWDD3, UBAP1, PAIP1, VAPA, MORF4L2, CMC4, PCDHGB5,
DESI2, LGALS8, NDUFC2, EIF4A3, KIF2A, RBM39, GALNT12, EIF1B, ABHD4, APMAP, GTF2A2, ACSL3, TFAM, ATP5F1E, FAS, CREG1, RAB3B, MMADHC, PTPRH, SRGAP3, PEX19, ATF2, MUC8, MAPK6, CHUK,
RNASEH1, RALA, FAM8A1, RPS13, UBE2E1, PSMD12, ITGB3, EFS, TAF10, GBP2, LANCL1, GTPBP8, RFK, TSR1, TCEAL4, RAP2C, RPL23A, TBR1, NAT1, SH3BGRL, YME1L1, VAMP3, EGR4, KYAT3, EIF2AK1,
TBC1D13, NET1, TMPRSS3, CDV3, BABAM2, B4GALT2, COMMD9, PARN, TRAF6, DDIT3, PSORS1C1, C1orf50, PSME3, CGRRF1, ZCCHC2, MEST, RAB22A, ATG3, LRRFIP2, TOMM70, ASAH1, UBE2N, EIF2AK2, FKBP14, CANX,
PNPO, NAA60, ZBTB5, GYPB, ITPR2, MAN2B2, FAH, ECD, ZBTB39, TRIM21, TNIP2, WBP1L, PCNP, HMGN3, H2AZ2, PIP5K1B, ADAMDEC1, PDHA1, GPR157, FASLG, MUL1, UBE2E3, ITM2B, DNAAF5, KCNK5,
SMNDC1, CNOT7, API5, TBL2, RIC8A, LPAR1, NOL6, NAGA, GAPT, PSMB2, ARMCX6, TMEM184C, TMEM45A, LPAR3, DPAGT1, SNX11, MYL6, DRC4, RNF11, DYNLL1, DUSP3, ACTR3, MRPS10, B3GALNT1, YAF2

Decreased expression (300):
SEPHS1, PHF10, IRAG2, SUPV3L1, FRAT1, ZNF365, CHMP1B, EPB41L2, KIF13A, ARHGEF7, HERC4, FYCO1, COL3A1, DPP8, QRSL1, ADCY9, TSPAN14, MGAT5, MYO1B, PHKB, EPHB2, ZC3H4, MCF2L, ERG, PPP3CC,
POU4F1, WDR59, BCL11A, TWIST1, ITGA10, TRIP4, MARK3, DHODH, HPS4, SEC63, GARRE1, ARHGAP17, RPL5, PARP1, TMBIM4, UPF3A, TJP1, ATG2B, RAB3GAP2, DESI1, SESN1, ABCG2, FAM111A, H2AC4, CDK13,
CTBP2, MTUS1, PLCG2, SETDB1, CCNH, BTN2A2, UBXN1, IGHG1, EFNB3, ITPKC, GSTA4, SYNE3, YWHAH-AS1, ZNF133, RREB1, MID1IP1, ZNF672, NUDCD3, RAPGEF3, P4HA2, ZNF7, SEC22B, KRIT1, FBXO9, FAM107A,
KDM4C, YPEL1, MIOS, RGS5, PSMD7, NIPBL, ETFDH, TCF3, CALM1, LARP4B, SLF2, CA12, ARID5B, DIP2C, RPS4X, HNRNPH3, ADAM17, SRR, SND1, MDN1, SLC1A4, DYRK3, SRSF7, TRIM45, SLC11A1,
INSL3, R3HDM2, SYT11, DRAM1, GIPC3, TSG101, BSPRY, PXDN, CDKN1B, TRANK1, RABGAP1, NEIL3, CASP4, KIF22, ALOX12P2, ULK2, ANAPC1, HNRNPA0, POLR2J4, MELK, FHIT, SLC27A3, R3HDM1, RUBCN, NOL7,
LDAH, NAIP, ZNF544, FAIM2, IQSEC1, TOP2B, FBXL14, NR3C1, DCN, TTC17, CCT6B, TYW1, CEP68, CSNK2A2, BCL2L13, HNF4A, AMPD3, DIO2, ARHGAP19, MAP4K4, PPWD1, ZNF248, PBX3, FNTA, ELAVL1,
UBE2Z, MAGI1, MTF2, BRCA1, PIAS3, CEP192, PDIA4, ZNF692, NPC1, PRPF3, CBFA2T2, HMGB2, NGDN, POLB, BTBD3, WARS2, PCNX1, NME7, GEMIN8, DDX47, AMBRA1, ANKS6, CSNK1A1, SMAD2, ADD3,
FUT4, SYNE2, ZFHX2, CARD10, IKZF1, TBP, SLC35E3, TMCC1, CGGBP1, INPP5E, SRSF1, NARF, PPP3CA, PTEN, KIFC1, CALCOCO2, TEX10, PCDH17, LIMK2, WWTR1, RIMS3, ACP2, RFTN1, SLC25A20, PSRC1,
DGCR5, ACACB, FTO, COG2, POLR3C, TAPT1, DET1, WDR73, NUP88, GOLGA1, PSPC1, DTX2P1-UPK3BP1-PMS2P11, MTMR4, SKAP1, ENC1, USP7, UBE2D2, OSBPL2, BACH2, FNBP4, APOLD1, AHCYL2, ODC1, GTF2E2, NCALD,
IFFO2, GGA2, PEX1, CADM1, FAM114A1, CELF1, PRKDC, GPSM2, KIF3C, LAT2, PRSS22, ANKS1A, MCAM, ADCY2, TSPAN6, SPTBN1, LCMT2, EP400, SLC22A5, PIMREG, MAGED1, ZNF536, ZNF451, PCDHGA9, PCNT,
KSR1, KANK2, DDR1, BDH2, NCAPD2, MYH14, WDR70, TDP1, BTG1, REV1, POLR1HASP, GML, OSBPL11, SYNRG, FBXL5, COL5A1, RAG1, AGRN, TIMELESS, IGF2R, TERF2, CRMP1, BCAT2, TASOR, HSPD1,
PTPN9, PELI2, FAM53B, NGLY1, HMGN2, DEPP1, NF2, CROT, EIF1, MYB, HNRNPA1, RGS12, STK32B, INPP5A, KIF13B, JAM2, AKAP1, GATAD1, IVNS1ABP, CRYBG1, TEFM, VSIG10, CCL17, MORF4L1, TFF3
